Therapeutic Target Database, successful target

Drugs by highest clinical status
Approved: Tafenoquine (modulator)
Phase 2: Procysteine (modulator); Mitoquinone
Phase 1/2: Sodium pyruvate (antagonist)


Target: Reactive oxygen species (ROS)
